Phenotype: testis
Organism: Danio rerio
Source: ZFIN single-gene phenotypes, by affected structure or process
Aspect: zebrafish anatomy
Male reproductive organ. Adult zebrafish testes are paired organs forming elongated structures, internally organized into tubules. These tubules are formed by seminiferous epithelium containing cysts of spermatogonia and spermatocytes surrounded by somatic support cells, called Sertoli cells. Cysts are arranged around a lumen containing spermatozoa that is connected to the efferent ducts. The interstitial regions between the tubules contain the steroid-producing Leydig cells, connective tissue, and blood vessels.
Identifier: ZFA:0000598
Synonyms: testes
Parent terms: is a gonad; part of male organism; part of endocrine system
Child terms with annotated genes: sperm duct (3); spermatid (9); seminiferous tubule (10); spermatogenic cyst (25); spermatocyte (22)

Genes whose perturbation gives this phenotype (92):
- sox3 (SRY-box transcription factor 3): (17beta-estradiol decreased amount) sox3<whu102/whu102> ZDB-PUB-181228-6; (17beta-estradiol decreased amount) sox3<whu101/whu101> ZDB-PUB-181228-6
- ambra1a (autophagy and beclin 1 regulator 1a): (neoplastic) ambra1a<ia35/ia35> ZDB-PUB-230429-46
- dnaaf1 (dynein axonemal assembly factor 1): (spermatogonium increased amount) dnaaf1<hu255H/+> ZDB-PUB-130425-17; (germ cell tumor proliferative) dnaaf1<hu255H/+> ZDB-PUB-130425-17; (germ cell tumor present) dnaaf1<hu255H/+> ZDB-PUB-161221-4; 4 more
- fshr (follicle stimulating hormone receptor): (immature) fshr<umo3/umo3> ZDB-PUB-150521-1; (growth decreased process quality) fshr<umo3/umo3> ZDB-PUB-150521-1; (decreased amount) fshr<zf687/zf687> ZDB-PUB-151010-1
- meioc (meiosis specific with coiled-coil domain): (absent) moto<t31533> (TU) ZDB-PUB-060606-1
- unm_t30475: (absent) unm_t30475<t30475> (TU) ZDB-PUB-060606-1
- atm (ATM serine/threonine kinase): (spermatogenesis decreased process quality) atm<zf3863/zf3863> (TU) ZDB-PUB-220226-4
- hsf5 (heat shock transcription factor 5): (absent) hsf5<sg41/sg41> (AB) ZDB-PUB-181220-13; (has fewer parts of type sperm) hsf5<sg41/sg41> (AB) ZDB-PUB-181220-13; (apoptotic process increased occurrence) hsf5<sg41/sg41> (AB) ZDB-PUB-181220-13; 2 more
- prmt5 (protein arginine methyltransferase 5): (apoptotic chromosome condensation increased occurrence) prmt5<ihb1994/ihb1994> (AB) ZDB-PUB-190920-3; (decreased amount) prmt5<ihb1994/+>; prmt5<ihb1995/+> (AB) ZDB-PUB-190920-3; (increased amount) prmt5<ihb1994/+>; prmt5<ihb1995/+> (AB) ZDB-PUB-190920-3; 6 more
- slc39a11 (solute carrier family 39, member 11): (disorganized) slc39a11<zju41/zju41> ZDB-PUB-240808-10
- unm_t30373: (absent) unm_t30373<t30373> (TU) ZDB-PUB-060606-1
- gin10: (neoplastic) gin10<kc10/+> ZDB-PUB-060816-4
- unm_t30405: (decreased size) unm_t30405<t30405> (TU) ZDB-PUB-060606-1
- nedd8 (NEDD8 ubiquitin like modifier): (protein neddylation decreased occurrence) nedd8<ihb1227/ihb1227> ZDB-PUB-201002-170
- unm_t30422: (absent) unm_t30422<t30422> (TU) ZDB-PUB-060606-1
- unm_t30421: (lacks parts or has fewer parts of type germ line cell) unm_t30421<t30421/t30421> ZDB-PUB-190215-15; (absent) unm_t30421<t30421> (TU) ZDB-PUB-060606-1
- nanos2 (nanos homolog 2): (lacks all parts of type germ line cell) nanos2<zf3088/zf3088> ZDB-PUB-190214-9; (lacks all parts of type germ line cell) nanos2<zf3087/zf3087> ZDB-PUB-190214-9
- gsdf (gonadal somatic cell derived factor): (increased amount) gsdf<b1279/b1279> ZDB-PUB-170901-4; (increased size) gsdf<b1279/b1279> (AB) ZDB-PUB-190811-4
- unm_t31531: (absent) unm_t31531<t31531> (TU) ZDB-PUB-060606-1
- oip5-as1 (oip5 antisense RNA 1): (increased amount) oip5-as1<zf3140/zf3140> ZDB-PUB-190507-8
- cdk1 (cyclin dependent kinase 1): (tetraploid) cdk1<zf4070/zf4070> (AB) ZDB-PUB-230605-31
- e2f5 (E2F transcription factor 5): (apoptotic process increased occurrence) e2f5<ouc2021/ouc2021> ZDB-PUB-200403-138; (decreased amount) e2f5<ouc2019/ouc2019> ZDB-PUB-200403-138; (translucent) e2f5<ouc2019/ouc2019> ZDB-PUB-200403-138; 6 more
- igf3 (insulin-like growth factor 3): (spermatocyte absence of anatomical entity) igf3<zf3496/zf3496> (AB) ZDB-PUB-201208-32; (sperm absence of anatomical entity) igf3<zf3496/zf3496> (AB) ZDB-PUB-201208-32; (absent) igf3<zf3496/zf3496> (AB) ZDB-PUB-201208-32; 1 more
- unm_zf3095: (increased amount) unm_zf3095<zf3095/zf3095> ZDB-PUB-181010-4; (neoplastic) unm_zf3095<zf3095/zf3095> ZDB-PUB-181010-4; (increased distribution) unm_zf3095<zf3095/zf3095> ZDB-PUB-181010-4; 2 more
- unm_t31445: (quality) unm_t31445<t31445> (TU) ZDB-PUB-060606-1
- polg (polymerase (DNA directed), gamma): (decreased size) polg<sa9574/sa9574> ZDB-PUB-210121-11
- unm_t30472: (absent) unm_t30472<t30472> (TU) ZDB-PUB-060606-1
- ankle2 (ankyrin repeat and LEM domain containing 2): (decreased thickness) ankle2<oi5/oi5> (AB) ZDB-PUB-220809-14; (decreased size) ankle2<oi5/oi5> (AB) ZDB-PUB-220809-14; (lacks all parts of type sperm) ankle2<oi5/oi5> (AB) ZDB-PUB-220809-14
- ddx4 (DEAD-box helicase 4): (decreased size) ddx4<sa6158/sa6158> ZDB-PUB-140927-6; (absent) ddx4<sa6158/sa6158> ZDB-PUB-140927-6; (lymphocyte increased amount) ddx4<sa6158/sa6158> ZDB-PUB-140927-6
- pank2 (pantothenate kinase 2): (decreased size) pank2<ubx1/ubx1> ZDB-PUB-221115-30
- cygb1 (cytoglobin 1): (neoplastic) cygb1<uhh1/uhh1> (TU) ZDB-PUB-230810-43
- unm_t30476: (absent) unm_t30476<t30476> (TU) ZDB-PUB-060606-1
- ambra1b (autophagy and beclin 1 regulator 1b): (neoplastic) ambra1b<ia36/ia36> ZDB-PUB-230429-46; (degenerate) ambra1b<ia36/ia36> ZDB-PUB-230429-46
- ythdc2 (YTH domain containing 2): (spermatocyte absent) ythdc2<ug801/ug801> ZDB-PUB-220320-9
- unm_t30367: (absent) unm_t30367<t30367> (TU) ZDB-PUB-060606-1
- dnd1 (DND microRNA-mediated repression inhibitor 1): (aplastic/hypoplastic) pu5Tg + MO1-dnd1 ZDB-PUB-151030-11; (decreased size) dnd1<ma6/ma6> ZDB-PUB-170722-1; (vacuolated) dnd1<ma6/ma6> ZDB-PUB-170722-1; 2 more
- tdrd12 (tudor domain containing 12): (atrophied) tdrd12<ihb223/ihb223> ZDB-PUB-170608-4; (germ line cell absent) tdrd12<ihb223/ihb223> ZDB-PUB-170608-4; (apoptotic process increased occurrence) tdrd12<ihb223/ihb223> ZDB-PUB-170608-4; 1 more
- pgr (progesterone receptor): (absent) pgr<xmu1/xmu1> ZDB-PUB-160427-4
- brip1 (BRCA1 interacting DNA helicase 1): (sperm absent) brip1<hg56/hg56> ZDB-PUB-181213-8
- spo11 (SPO11 initiator of meiotic double stranded breaks): (sperm absent) spo11<uc73/uc73> (NHGRI-1) ZDB-PUB-190118-6; (translucent) spo11<uc73/uc73> (NHGRI-1) ZDB-PUB-190118-6; (condensed nuclear chromosome spatial pattern) spo11<uc73/uc73> (AB) ZDB-PUB-190118-6; 2 more
- unm_t30474: (absent) unm_t30474<t30474> (TU) ZDB-PUB-060606-1
- sycp2 (synaptonemal complex protein 2): (absent) sycp2<zf3287/zf3287> ZDB-PUB-200225-42; (germ line cell apoptotic) sycp2<t31556/t31556> ZDB-PUB-110602-17; (decreased amount) sycp2<t31556/t31556> ZDB-PUB-200225-42; 9 more
- foxp3a (forkhead box P3a): (decreased amount) foxp3a<ihb419/ihb419> (AB) ZDB-PUB-201215-4; (increased amount) foxp3a<ihb419/ihb419> (AB) ZDB-PUB-201215-4; (increased distribution) foxp3a<ihb419/ihb419> (AB) ZDB-PUB-201215-4; 8 more
- fshb (follicle stimulating hormone subunit beta): (decreased size) fshb<umo1/umo1> (AB) ZDB-PUB-141115-3
- rpl12 (ribosomal protein L12): (seminoma present) rpl12<hi3076Tg/+> (AB/TU) ZDB-PUB-090106-5
- bmpr2a (bone morphogenetic protein receptor type 2a): (hypertrophic) bmpr2a<umo25/umo25> (AB) ZDB-PUB-201020-25; (accumulation spermatogonium) bmpr2a<umo25/umo25> (AB) ZDB-PUB-201020-25; (meiosis I decreased process quality) bmpr2a<umo25/umo25> (AB) ZDB-PUB-201020-25
- unm_t31371: (absent) unm_t31371<t31371> (TU) ZDB-PUB-060606-1
- cdk21 (cyclin-dependent kinase 21): (increased amount) cdk21<umb7/umb7> ZDB-PUB-190215-15
- inha (inhibin subunit alpha): (increased amount) inha<umo19/umo19> (AB) ZDB-PUB-201015-9; (neoplastic) inha<umo19/umo19> (AB) ZDB-PUB-201015-9; (decreased amount) inha<umo19/umo19> (AB) ZDB-PUB-201015-9
- dmrt1 (doublesex and mab-3 related transcription factor 1): (increased amount) dmrt1<ihb399/ihb399> (AB) ZDB-PUB-170913-7; (decreased amount) dmrt1<ihb399/ihb399> (AB) ZDB-PUB-170913-7; (decreased amount) dmrt1<ihb400/ihb400> (AB) ZDB-PUB-170913-7; 34 more
- unm_t31448: (absent) unm_t31448<t31448> (TU) ZDB-PUB-060606-1
- vrk1 (VRK serine/threonine kinase 1): (decreased diameter) vrk1<zf4093/zf4093> (AB) ZDB-PUB-230712-36
- brca2 (BRCA2 DNA repair associated): (has fewer parts of type spermatocyte) brca2<hg5/hg5> ZDB-PUB-101027-46; (hyperplastic) brca2<hg5/hg5> ZDB-PUB-101027-46; (neoplastic) brca2<hg5/hg5> ZDB-PUB-101027-46; 3 more
- tert (telomerase reverse transcriptase): (chromosome, telomeric region decreased length) tert<hu3430/hu3430> (AB) ZDB-PUB-160121-1; (germ line cell apoptotic) tert<hu3430/hu3430> (AB) ZDB-PUB-130201-19; (senescent) tert<hu3430/hu3430> (AB) ZDB-PUB-130201-19; 8 more
- lamc1 (laminin subunit gamma 1): (structure) lamc1<cz61/cz61> (WIK) ZDB-PUB-100112-8
- mettl3 (methyltransferase like 3): (has extra parts of type spermatogonium) mettl3<ihb307/ihb307> (AB) ZDB-PUB-171204-45; (decreased size) mettl3<ihb307/ihb307> (AB) ZDB-PUB-171204-45; (decreased amount) mettl3<ihb307/ihb307> (AB) ZDB-PUB-171204-45; 9 more
- zbtb24 (zinc finger and BTB domain containing 24): (decreased size) zbtb24<mk22/mk22> ZDB-PUB-181130-8
- unm_t30449: (increased amount) unm_t30449<t30449> (TU) ZDB-PUB-060606-1
- cyp11c1 (cytochrome P450, family 11, subfamily C, polypeptide 1): (absent) cyp11c1<ihb284/ihb284> (AB) ZDB-PUB-200403-205; (decreased amount) cyp11c1<ihb284/ihb284> (AB) ZDB-PUB-200403-205; (has fewer parts of type sperm) cyp11c1<ihb284/ihb284> (AB) ZDB-PUB-200403-205; 5 more
- adad1 (adenosine deaminase domain containing 1 (testis-specific)): (decreased size) adad1<t30103/t30103> ZDB-PUB-230810-53; (lacks all parts of type germ line cell) adad1<t30103/t30103> ZDB-PUB-230810-53; (lacks all parts of type sperm) adad1<sa14397/sa14397> ZDB-PUB-230810-53; 3 more
- esr2b (estrogen receptor 2b): (decreased amount) esr2b<umo13/umo13> ZDB-PUB-170412-2; (decreased size) esr2b<sa77/sa77> ZDB-PUB-150703-16; (epithelium composition) esr2b<sa77/sa77> ZDB-PUB-150703-16
- ctns (cystinosin, lysosomal cystine transporter): (cystine increased amount) ctns<sa14661/sa14661> (AB) ZDB-PUB-210911-11
- mlh1 (mutL homolog 1, colon cancer, nonpolyposis type 2 (E. coli)): (increased weight) mlh1<hu1919/hu1919> (TL) ZDB-PUB-080227-5; (apoptotic) mlh1<hu1919/hu1919> (TL) ZDB-PUB-080227-5; (increased weight) mlh1<hu1919/hu1919> (AB/TL) ZDB-PUB-070210-16; 1 more
- fdx1b (ferredoxin 1b): (decreased amount) fdx1b<uob205/uob205> ZDB-PUB-190724-7; (increased amount) fdx1b<uob205/uob205> ZDB-PUB-190724-7; (sperm decreased concentration testis) fdx1b<uob205/uob205> ZDB-PUB-190724-7; 1 more
- amh (anti-Mullerian hormone): (increased amount) amh<b1375/b1375> (AB) ZDB-PUB-190811-4; (increased amount) amh<umo17/umo17> ZDB-PUB-200804-6; (increased size) amh<b1375/b1375> (AB) ZDB-PUB-190811-4; 15 more
- mgat1b (alpha-1,3-mannosyl-glycoprotein 2-beta-N-acetylglucosaminyltransferase b): (alpha-1,3-mannosylglycoprotein 2-beta-N-acetylglucosaminyltransferase activity decreased process quality) mgat1b<ecu300/ecu300> (AB) ZDB-PUB-240828-6
- sycp1 (synaptonemal complex protein 1): (germ line cell apoptotic) sycp1<t32228/t32228> ZDB-PUB-110602-17
- bmpr1bb (bone morphogenetic protein receptor type 1Bb): (germ cell tumor present) bmpr1bb<sw40/sw40> ZDB-PUB-110727-1; (increased size) bmpr1bb<sw40/sw40> ZDB-PUB-110727-1; (increased accumulation primordial germ cell) bmpr1bb<sw40/sw40> ZDB-PUB-110727-1
- esr1 (estrogen receptor 1): (decreased amount) esr1<umo10/umo10> ZDB-PUB-170412-2
- dio2 (iodothyronine deiodinase 2): (altered number of spermatogonium) dio2<lv1/lv1> ZDB-PUB-190301-9; (increased amount) dio2<lv1/lv1> ZDB-PUB-190301-9; (altered number of sperm) dio2<lv1/lv1> ZDB-PUB-190301-9; 4 more
- kif5ba (kinesin family member 5B, a): (lacks all parts of type germ line cell) kif5ba<ae11/+>; kif5ba<ae12/+> (AB) ZDB-PUB-150809-7; (lacks all parts of type germ line cell) kif5ba<ae12/ae12> (AB) ZDB-PUB-150809-7
- rbm46 (RNA binding motif protein 46): (germ line cell absent) rbm46<zf3601/zf3601> ZDB-PUB-210202-22; (absent) rbm46<zf3601/zf3601> ZDB-PUB-210202-22; (decreased amount) rbm46<zf3601/zf3601> ZDB-PUB-210202-22
- insl3 (insulin like 3): (increased amount) insl3<uua1/uua1> ZDB-PUB-210217-6; (decreased amount) insl3<uua1/uua1> ZDB-PUB-210217-6
- lhb (luteinizing hormone subunit beta): (decreased weight) lhb<zf592/+> ZDB-PUB-140923-17; (increased amount) lhb<zf592/zf592> ZDB-PUB-151010-1; (decreased weight) lhb<zf592/zf592> ZDB-PUB-140923-17
- tp53 (tumor protein p53): (decreased amount) tp53<zdf1/zdf1> ZDB-PUB-180327-18
- unm_t30371: (absent) unm_t30371<t30371> (TU) ZDB-PUB-060606-1
- imo: (germ line cell apoptotic) imo<t30312/t30312> ZDB-PUB-110602-17
- agrp (agouti related neuropeptide): (decreased amount) agrp<vu623/vu623> ZDB-PUB-230223-33
- nr5a1a (nuclear receptor subfamily 5, group A, member 1a): (absent) nr5a1a<b1388/b1388> ZDB-PUB-210317-11; (Leydig cell absent) nr5a1a<b1388/b1388> ZDB-PUB-210317-11; (germ line cell spatial pattern) nr5a1a<b1388/b1388> ZDB-PUB-210317-11
- mir34a (microRNA 34a): (increased amount) mir34a<hza51/hza51> ZDB-PUB-171214-1
- vip (vasoactive intestinal peptide): (decreased size) vip<zf3996/zf3996> (TU) ZDB-PUB-240711-5; (decreased amount) vip<zf3996/zf3996> (TU) ZDB-PUB-240711-5; (decreased concentration sperm) vip<zf3996/zf3996> (TU) ZDB-PUB-240711-5; 1 more
- cyp11a1.2 (cytochrome P450 family 11 subfamily A member 1, tandem duplicate 2): (decreased amount) cyp11a1.2<ihb317/ihb317> (AB) ZDB-PUB-211222-9; (increased amount) cyp11a1.2<ihb317/ihb317> (AB) ZDB-PUB-211222-9; (increased amount) cyp11a1.2<sh565/sh565> ZDB-PUB-191108-25; 8 more
- ar (androgen receptor): (deformed) ar<sh516/sh516> ZDB-PUB-200111-1; (increased amount) ar<zf2132/zf2132> ZDB-PUB-171212-12; (decreased amount) ar<zf2132/zf2132> ZDB-PUB-171212-12; 16 more
- epg5 (ectopic P-granules 5 autophagy tethering factor): (fibrotic) epg5<ia31/ia31> ZDB-PUB-190227-20; (morphology) epg5<ia31/ia31> ZDB-PUB-190227-20; (morphology) epg5<ia31/ia31> ZDB-PUB-220515-2
- cdc6 (cell division cycle 6 homolog (S. cerevisiae)): (decreased size) cdc6<tsu21cd/tsu21cd> ZDB-PUB-171007-1
- malat1: (absent) malat1<zf3250Tg/zf3250Tg> ZDB-PUB-190507-8
- mir202 (microRNA 202): (decreased amount) mir202<zf3308/zf3308> (AB) ZDB-PUB-191120-8
- cdt1 (chromatin licensing and DNA replication factor 1): (decreased size) cdt1<zju601/zju601> (AB) ZDB-PUB-231114-23
- unm_t31559: (absent) unm_t31559<t31559> (TU) ZDB-PUB-060606-1
- cyp17a1 (cytochrome P450 family 17 subfamily A member 1): (increased amount) cyp17a1<ihb144/ihb144> (AB) ZDB-PUB-180913-14; (hypertrophic) cyp17a1<ihb144/ihb144> (AB) ZDB-PUB-180913-14; (apoptotic process increased occurrence) cyp17a1<ihb144/ihb144> (AB) ZDB-PUB-180913-14; 1 more
- unm_t31367: (quality) unm_t31367<t31367> (TU) ZDB-PUB-060606-1
- linc.sox4a (linc RNA sox4a): (decreased amount) linc.sox4a<zf3142/zf3142> ZDB-PUB-190507-8

Further genes annotated to more specific terms (7):
blm fgf24 gh1 linc.thor myoc parn smc1b
